# immunodeficiency 106

Organism: Danio rerio
Source: Alliance of Genome Resources disease annotations
Evidence codes: IEA electronic annotation

A primary immunodeficiency disease that is characterized by increased susceptibility to viral infections beginning in infancy or early childhood and that has material basis in homozygous or compound heterozygous mutation in the IFNAR1 gene on chromosome 21q22.

Associated genes (1):
- il10rb (interleukin 10 receptor subunit beta): implicated via orthology, IEA based on IFNAR1 (Hsa)

Identifier: DOID:0061075
Synonyms: IMD106; immunodeficiency 106, susceptibility to viral infections
Parent terms: is a autosomal recessive disease; is a primary immunodeficiency disease
